Gene list: cyp11a1
Species: Homo sapiens
Database: Harmonizome dataset GeneRIF Biological Term Annotations
Description: cytochrome P450, family 11, subfamily A, polypeptide 1. This gene encodes a member of the cytochrome P450 superfamily of enzymes. The cytochrome P450 proteins are monooxygenases which catalyze many reactions involved in drug metabolism and synthesis of cholesterol, steroids and other lipids. This protein localizes to the mitochondrial inner membrane and catalyzes the conversion of cholesterol to pregnenolone, the first and rate-limiting step in the synthesis of the steroid hormones. Two transcript variants encoding different isoforms have been found for this gene. The cellular location of the smaller isoform is unclear since it lacks the mitochondrial-targeting transit peptide. [provided by RefSeq, Jul 2008] (NCBI Entrez Gene Database, 1583)
Set type: biological term
Association: gene-biological term associations from literature-supported statements describing functions of genes
Measurement: association by literature curation

Genes (14):
- CYP11A1 (cytochrome P450 family 11 subfamily A member 1)
- CYP17A1 (cytochrome P450 family 17 subfamily A member 1)
- CYP27A1 (cytochrome P450 family 27 subfamily A member 1)
- HSD17B6 (hydroxysteroid 17-beta dehydrogenase 6)
- HSD3B2 (hydroxy-delta-5-steroid dehydrogenase, 3 beta- and steroid delta-isomerase 2)
- NR4A1 (nuclear receptor subfamily 4 group A member 1)
- NR5A1 (nuclear receptor subfamily 5 group A member 1)
- NR5A2 (nuclear receptor subfamily 5 group A member 2)
- PIAS1 (protein inhibitor of activated STAT 1)
- RUNX2 (RUNX family transcription factor 2)
- SRD5A2 (steroid 5 alpha-reductase 2)
- STAR (steroidogenic acute regulatory protein)
- UBE2I (ubiquitin conjugating enzyme E2 I)
- UCP2 (uncoupling protein 2)
